gamma-tubulin complex localization
Schizosaccharomyces pombe, Gene Ontology annotations

Any process in which a gamma-tubulin complex is transported to, or maintained in, a specific location.

Identifier: GO:0033566
Synonyms: establishment and maintenance of gamma-tubulin complex localization; gamma-tubulin complex localisation
Parent terms: is a protein-containing complex localization
Aspect: biological process
Evidence codes: IEA electronic annotation

Genes annotated directly (1):
- mzt1 (putative mitotic spindle organizing protein Mzt1): involved in, IEA
